# Refractory Cytopenia With Multilineage Dysplasia

Organism: Homo sapiens
Source: Harmonizome dataset DisGeNET Gene-Disease Associations
Set type: disease
Association: gene-disease associations curated from genetic association studies
Measurement: genetic association by data aggregation from genome-wide association and other genetic association studies

Genes (10):
ARSA CD14 DEGS1 ENG FLT1 PRDX2 RAP1GAP RARS1 TET2 TP53

Link: https://www.disgenet.org/browser/0/1/0/C0796466
